Lymphoma_Hummel06_24genes
Homo sapiens, GeneSigDB

5.3.2 Probesets showing a lower average expression level in mBL

Tissue: Lymphoma
Study organism: Human
Platform: affy_U133A
Source paper: PMID 16760442, SuppTable5-21

Genes (14):
- CD40 (CD40 molecule)
- BCL2A1 (BCL2 related protein A1)
- NFKBIA (NFKB inhibitor alpha)
- ARHGAP25 (Rho GTPase activating protein 25)
- S100A11 (S100 calcium binding protein A11)
- SQSTM1 (sequestosome 1)
- CD44 (CD44 molecule (IN blood group))
- FNBP1 (formin binding protein 1)
- MDFIC (MyoD family inhibitor domain containing)
- CFLAR (CASP8 and FADD like apoptosis regulator)
- BCL3 (BCL3 transcription coactivator)
- STAT3 (signal transducer and activator of transcription 3)
- CTSH (cathepsin H)
- CRIP1 (cysteine rich protein 1)
